Organism: Homo sapiens
Source: Enrichr library huMAP
Set type: proteins that physically interact with the named protein or belong to its complex
Resource: http://proteincomplexes.org/

Genes (22):
- MED14 (mediator complex subunit 14)
- MED12L (mediator complex subunit 12L)
- MED24 (mediator complex subunit 24)
- MED31 (mediator complex subunit 31)
- MED17 (mediator complex subunit 17)
- MED13 (mediator complex subunit 13)
- MED4 (mediator complex subunit 4)
- MED21 (mediator complex subunit 21)
- MED27 (mediator complex subunit 27)
- MED16 (mediator complex subunit 16)
- MED7 (mediator complex subunit 7)
- MED6 (mediator complex subunit 6)
- CDK19 (cyclin dependent kinase 19)
- MED12 (mediator complex subunit 12)
- MED20 (mediator complex subunit 20)
- MED25 (mediator complex subunit 25)
- MED15 (mediator complex subunit 15)
- MED23 (mediator complex subunit 23)
- MED9 (mediator complex subunit 9)
- MED18 (mediator complex subunit 18)
- MED22 (mediator complex subunit 22)
- MED29 (mediator complex subunit 29)

Set: CCNC
